Gene set: nuclear migration
Species: Homo sapiens
Database: Harmonizome dataset GO Biological Process Annotations 2025
Description: The directed movement of the nucleus. (Gene Ontology, GO_0007097)
Link: http://amigo.geneontology.org/amigo/term/GO:0007097
Set type: biological process
Association: gene-biological process associations from curated gene annotations
Measurement: association by literature curation

Genes (20):
CEP120, CLMN, DCTN1, DOCK7, DYNC1H1, FBXW11, HOOK3, LMNA, LMNB1, LMNB2, NHERF1, PAFAH1B1, PCM1, SUN2, SYNE2, SYNE3, TACC1, TACC2, TACC3, TMEM201
